# YBX2 (Y-box binding protein 2)

Organism: Homo sapiens
Source: ChEA3, Enrichr query co-occurrence library
Content: the 300 genes that most often appear with the factor in gene lists submitted for enrichment analysis

Co-occurring genes (299):
AURKB, HOOK2, HOOK1, BHLHE40, FOS, NCOA3, PTP4A3, EGR1, FZD9, LRIG1, CACNA1A, FANCA, PXDN, TINAGL1, COL1A1, TNNT1, PLPPR3, DDIT4, CHEK2, SERPINB8, MLXIPL, GDF15, CELSR1, DLEC1, SLC2A4,
TOP2A, DPYSL2, MRTFA, ANK1, CHD6, NPPC, VSIG2, CDKN1A, CXCL10, PPP1R1B, VEGFA, FADS1, ADM, CKB, CA4, RRM2, REXO2, CLDN7, CLDN3, IGFBP4, ID1, HSPB1, MT2A, RBPMS2, RAP1GAP,
BIRC5, TESC, VGF, IGFBP2, ESPN, PKN1, LGALS12, LGALS1, DDR2, TJP3, DSP, ATF3, EFHD1, POLR2D, EEF1A2, UHRF1, COLEC11, ESRP1, MKI67, SLC16A3, CCN2, IGFBP3, SLC27A2, ASS1, STC2,
REEP6, ETV4, TK1, KRT8, ITM2C, EFNA2, KIF11, FLNB, APOE, NPTX2, MELTF, PROM1, KHSRP, CXCR4, CENPF, TXNIP, CXXC1, CCND1, ISYNA1, IGFBP5, LOXL2, ALDOC, FZR1, CSTB, ATP1B2,
LRG1, LPL, HSPA2, KRT18, ATP2A3, CRABP2, MAPT, ID2, IER3, LEF1, CDC20, SOX9, GADD45G, NOL3, PDPK1, TCEA3, TAGLN, CYP1B1, MYBL2, KLF4, ALPL, CRLF1, SOAT2, PACSIN1, NR4A1,
SGK1, MLF2, SLC7A5, UBE2C, DUSP12, TUBA4A, EPCAM, JUNB, THBS1, EGLN3, KIF2C, MYH7B, PGF, EPAS1, SEMA6A, GATM, CXCL12, TUBB2B, MUC1, LCN2, MDK, CDK1, CACNA1H, ELF3, LAD1,
EGR2, C3, PLK1, TGFBI, DLGAP5, RET, KRT19, GSN, FN1, KIF5C, VIM, BMP7, GPT2, NDRG2, MAL2, CDT1, NGEF, MAFB, CPA4, SORL1, PCDHB16, CLU, TENT5B, BCL6, ZFP36,
HSD11B2, PRODH, KIF20A, E2F2, SELENBP1, GPX3, PIMREG, GC, HEY2, EGR3, DUSP5, TNS1, PRKCSH, CCN1, DHRS3, KIF4A, PALM, ZIC2, FGFR3, KIT, SLC30A3, PCDHGA5, IFITM1, ANXA1, S100A4,
MYC, GATA3, EFNA1, MYB, ATP1B1, ATP1A2, CA2, BST2, HMOX1, CRABP1, COBL, ZBTB16, VCAN, PPP1R1A, RCOR2, RAB17, CGN, MAPK13, PSAT1, S100A6, FMO4, ID3, CAMK2N1, HMGB2, TPM1,
PTTG1, C1QL1, CRIP2, GRB14, MYO5C, ENO3, FST, NGFR, JUN, CSRP2, TUBB6, KIF1A, GADD45B, IGSF9, NR4A2, SOX2, FASN, MOCOS, RYR1, LONP1, SERPINE2, HES6, RASD2, WFDC2, AURKA,
CORO2A, CYP26B1, ASF1B, SOX11, PHGDH, LGALS3BP, SGK3, CDCA3, PLEKHB1, ITGB4, CCNB1, ASPM, HECA, MMP25, CFH, EPHX2, IMPA2, KLF15, CDKN3, TLE2, PHLDA1, ERBB3, NDRG1, SYT7, AHNAK,
FLNC, IRX3, CFD, CAMK2B, DGAT2, KRT7, NRARP, CDH15, SFRP1, ANLN, CELSR3, HMMR, MYCN, ELOVL2, RASD1, RGS16, TPX2, CCNA2, S100A9, CELSR2, CITED4, PEG10, KCNK5, SOCS3
